# Familial combined hypolipidemia

Organism: Homo sapiens
Source: Orphanet rare diseases and associated genes

Associated genes (1):
- ANGPTL3 (angiopoietin like 3): disease-causing germline mutation(s), PMID:22062970 PMID:22659251

Identifier: ORPHA:727925
Parent terms: is a Hypobetalipoproteinemia
